# muscle contraction

Organism: Homo sapiens
Source: Harmonizome dataset GO Biological Process Annotations 2023
Set type: biological process
Association: gene-biological process associations from curated gene annotations
Measurement: association by literature curation

A process in which force is generated within muscle tissue, resulting in a change in muscle geometry. Force generation involves a chemo-mechanical energy conversion step that is carried out by the actin/myosin complex activity, which generates force through ATP hydrolysis. (Gene Ontology, GO_0006936)

Genes (95):
- TNNT2 (troponin T2, cardiac type)
- MYL6B (myosin light chain 6B)
- SCN4A (sodium voltage-gated channel alpha subunit 4)
- SNTA1 (syntrophin alpha 1)
- TRDN (triadin)
- SMPX (small muscle protein X-linked)
- MYH2 (myosin heavy chain 2)
- MYOT (myotilin)
- ALDOA (aldolase, fructose-bisphosphate A)
- CACNA1H (calcium voltage-gated channel subunit alpha1 H)
- MYLK2 (myosin light chain kinase 2)
- UTRN (utrophin)
- APBB2 (amyloid beta precursor protein binding family B member 2)
- ANKRD2 (ankyrin repeat domain 2)
- SGCA (sarcoglycan alpha)
- LMOD1 (leiomodin 1)
- APBB1 (amyloid beta precursor protein binding family B member 1)
- CHRNB1 (cholinergic receptor nicotinic beta 1 subunit)
- ASPH (aspartate beta-hydroxylase)
- KLHL41 (kelch like family member 41)
- MYH6 (myosin heavy chain 6)
- OXTR (oxytocin receptor)
- SLC8A1 (solute carrier family 8 member A1)
- LMOD3 (leiomodin 3)
- TPM3 (tropomyosin 3)
- BDKRB2 (bradykinin receptor B2)
- NOS1 (nitric oxide synthase 1)
- LTB4R (leukotriene B4 receptor)
- MYOF (myoferlin)
- CHRNG (cholinergic receptor nicotinic gamma subunit)
- HCN4 (hyperpolarization activated cyclic nucleotide gated potassium channel 4)
- ACTA1 (actin alpha 1, skeletal muscle)
- GJC1 (gap junction protein gamma 1)
- MYH11 (myosin heavy chain 11)
- PGAM2 (phosphoglycerate mutase 2)
- MYH4 (myosin heavy chain 4)
- RYR3 (ryanodine receptor 3)
- ADRA1D (adrenoceptor alpha 1D)
- MYH8 (myosin heavy chain 8)
- GNAO1 (G protein subunit alpha o1)
- TMOD1 (tropomodulin 1)
- MYH13 (myosin heavy chain 13)
- FXYD1 (FXYD domain containing ion transport regulator 1)
- SSPN (sarcospan)
- MYH3 (myosin heavy chain 3)
- ROCK1 (Rho associated coiled-coil containing protein kinase 1)
- TPM2 (tropomyosin 2)
- MYL1 (myosin light chain 1)
- TPM1 (tropomyosin 1)
- EMD (emerin)
- ARHGEF11 (Rho guanine nucleotide exchange factor 11)
- SNTB1 (syntrophin beta 1)
- NMUR1 (neuromedin U receptor 1)
- DTNA (dystrobrevin alpha)
- HRC (histidine rich calcium binding protein)
- CHRNB2 (cholinergic receptor nicotinic beta 2 subunit)
- GALR2 (galanin receptor 2)
- TPM4 (tropomyosin 4)
- SLMAP (sarcolemma associated protein)
- PABPN1 (poly(A) binding protein nuclear 1)
- KCNJ12 (potassium inwardly rectifying channel subfamily J member 12)
- MYH7 (myosin heavy chain 7)
- RYR2 (ryanodine receptor 2)
- SCN7A (sodium voltage-gated channel alpha subunit 7)
- TMOD4 (tropomodulin 4)
- EDNRA (endothelin receptor type A)
- UTS2 (urotensin 2)
- GAMT (guanidinoacetate N-methyltransferase)
- CASQ2 (calsequestrin 2)
- SLC6A8 (solute carrier family 6 member 8)
- CHRNE (cholinergic receptor nicotinic epsilon subunit)
- MYL11 (myosin light chain 11)
- TTN (titin)
- TMOD3 (tropomodulin 3)
- TPCN2 (two pore segment channel 2)
- DES (desmin)
- RYR1 (ryanodine receptor 1)
- TMOD2 (tropomodulin 2)
- CHRND (cholinergic receptor nicotinic delta subunit)
- CLCN1 (chloride voltage-gated channel 1)
- CKMT2 (creatine kinase, mitochondrial 2)
- LMOD2 (leiomodin 2)
- MYOM2 (myomesin 2)
- GLRA1 (glycine receptor alpha 1)
- MYL6 (myosin light chain 6)
- SMTN (smoothelin)
- KCNIP2 (potassium voltage-gated channel interacting protein 2)
- MYH1 (myosin heavy chain 1)
- TACR2 (tachykinin receptor 2)
- P2RX6 (purinergic receptor P2X 6)
- CRYAB (crystallin alpha B)
- CACNA1S (calcium voltage-gated channel subunit alpha1 S)
- MYLK (myosin light chain kinase)
- TAFAZZIN (tafazzin, phospholipid-lysophospholipid transacylase)
- ROCK2 (Rho associated coiled-coil containing protein kinase 2)

Link: http://amigo.geneontology.org/amigo/term/GO_0006936
